fatty acid beta-oxidation
Escherichia coli K-12, Gene Ontology annotations

A fatty acid oxidation process that results in the complete oxidation of a long-chain fatty acid. Fatty acid beta-oxidation begins with the addition of coenzyme A to a fatty acid, and occurs by successive cycles of reactions during each of which the fatty acid is shortened by a two-carbon fragment removed as acetyl coenzyme A; the cycle continues until only two or three carbons remain (as acetyl-CoA or propionyl-CoA respectively).

Identifier: GO:0006635
Parent terms: is a fatty acid catabolic process; is a fatty acid oxidation
Child terms with annotated genes: fatty acid beta-oxidation using acyl-CoA dehydrogenase (6)
Aspect: biological process
Evidence codes: IBA biological aspect of ancestor; IDA direct assay; IEA electronic annotation; IEP expression pattern; IGI genetic interaction; IMP mutant phenotype

Genes annotated directly (9):
- fadH (2,4-dienoyl-CoA reductase): involved in, IEA
- fadM (long-chain acyl-CoA thioesterase FadM): acts upstream of or within, IEP PMID:18576672
- fadI (3-ketoacyl-CoA thiolase FadI): acts upstream of or within, IGI with fadA PMID:12535077 | involved in, IDA PMID:12270828; IEA
- fadB (multifunctional enoyl-CoA hydratase, 3-hydroxyacyl-CoA epimerase, Delta(3)-cis- Delta(2)-trans-enoyl-CoA isomerase, L-3-hydroxyacyl-CoA dehydrogenase): acts upstream of or within, IDA PMID:368024 | involved in, IDA PMID:368024; IBA; IEA
- fadD (long-chain-fatty-acid--CoA ligase): acts upstream of or within, IMP PMID:4887396 | involved in, IEA
- fadK (medium-chain-fatty-acid--CoA ligase): involved in, IEA
- fadE (acyl-CoA dehydrogenase): involved in, IEA
- fadJ (multifunctional 3-hydroxyacyl-CoA dehydrogenase/3-hydroxyacyl-CoA epimerase/enoyl-CoA hydratase FadJ): acts upstream of or within, IMP PMID:12535077 | involved in, IDA PMID:12270828; IEA; IBA
- fadA (3-ketoacyl-CoA thiolase): acts upstream of or within, IMP PMID:12535077 | involved in, IDA PMID:368024; IBA; IEA

Genes annotated directly: involved in, IBA (6):
- paaH (3-hydroxyadipyl-CoA dehydrogenase)
- paaJ (beta-ketoadipyl-CoA thiolase)
- paaF (putative 2,3-dehydroadipyl-CoA hydratase)
- paaG (putative ring 1,2-epoxyphenylacetyl-CoA isomerase (oxepin-CoA forming))
- scpB (methylmalonyl-CoA decarboxylase)
- caiD (crotonobetainyl-CoA hydratase)

Complexes and other annotated entities (2):
- fadBA fatty acid oxidation complex, aerobic conditions: involved in, IDA PMID:368024
- fadJI fatty acid oxidation complex, anaerobic conditions: involved in, IDA PMID:12270828

Further genes annotated to more specific terms (5):
- caiA (crotonobetainyl-CoA reductase)
- ydiR (putative electron transfer flavoprotein subunit YdiR)
- fixB (putative electron transfer flavoprotein FixB)
- ydiO (putative acyl-CoA dehydrogenase YdiO)
- ygcQ (putative flavoprotein)
